Phenotype: Abnormal leukocyte morphology
Species: Homo sapiens
Database: Human Phenotype Ontology gene annotations
Description: An abnormality of leukocytes.
Identifier: HP:0001881
Synonyms: Abnormality of leukocytes
Parent terms: is a Abnormality of blood and blood-forming tissues; is a Abnormal cellular immune system morphology
Child terms with annotated genes: Leukemia (171); Abnormal lymphocyte morphology (263); Abnormal myeloid leukocyte morphology (360); Abnormal leukocyte count (502)
Further genes annotated only to more specific terms: 653

Genes with this phenotype in their diseases (10):
- ACD (ACD shelterin complex subunit and telomerase recruitment factor): Hoyeraal-Hreidarsson syndrome (ORPHA:3322, occasional)
- CLCN7 (Cl-/H+ antiporter 7): Albers-Schönberg osteopetrosis (ORPHA:53, occasional)
- DKC1 (dyskerin pseudouridine synthase 1): Hoyeraal-Hreidarsson syndrome (ORPHA:3322, occasional)
- LBR (lamin B receptor): Greenberg dysplasia (ORPHA:1426, very frequent)
- LYST (lysosomal trafficking regulator): Chédiak-Higashi syndrome (ORPHA:167, very frequent)
- PARN (poly(A)-specific ribonuclease): Hoyeraal-Hreidarsson syndrome (ORPHA:3322, occasional)
- RTEL1 (regulator of telomere elongation helicase 1): Hoyeraal-Hreidarsson syndrome (ORPHA:3322, occasional)
- TERC (telomerase RNA component): Hoyeraal-Hreidarsson syndrome (ORPHA:3322, occasional)
- TERT (telomerase reverse transcriptase): Hoyeraal-Hreidarsson syndrome (ORPHA:3322, occasional)
- TINF2 (TERF1 interacting nuclear factor 2): Hoyeraal-Hreidarsson syndrome (ORPHA:3322, occasional)
